Organism: Homo sapiens
Source: Harmonizome dataset GeneRIF Biological Term Annotations
Set type: biological term
Association: gene-biological term associations from literature-supported statements describing functions of genes
Measurement: association by literature curation

Genes (28):
PLIN1, BSG, RBP4, TLR4, SOD2, SELE, PRKN, ACE, APOE, MMP9, EDN1, HSD11B1, NR3C1, VEGFA, APOA1, NPY, MMP1, CD163, HABP2, GCLM, TGFB1, SELP, NT5E, CCN2, TIMP1,
MAPT, NPPB, SELL

Gene set: sequelae
